# lymphopenia

Organism: Rattus norvegicus
Source: Rat Genome Database disease ontology annotations
Evidence codes: IAGP association of genotype and phenotype; IEP expression pattern; IMP mutant phenotype; ISO sequence orthology

A leukopenia that is the condition of having an abnormally low level of lymphocytes in the blood.

Genes annotated directly (29):
- Fcgr2a (Fc gamma receptor 2A): susceptibility, ISO PMID:17596285
- Phip (PHIP subunit of CUL4-Ring ligase complex): ISO from ClinVar PMID:25741868
- Crp (C-reactive protein): ISO PMID:17596285
- Hoxd13 (homeo box D13): ISO from CTD PMID:27725143
- Mysm1 (myb-like, SWIRM and MPN domains 1): ISO PMID:22184403
- Gimap5 (GTPase, IMAP family member 5): IAGP PMID:12097339
- Tnf (tumor necrosis factor): ISO PMID:2324681
- Rhog (ras homolog family member G): ISO from ClinVar PMID:9614181
- Fcgr3a (Fc gamma receptor 3A): susceptibility, ISO PMID:17596285
- Vav1 (vav guanine nucleotide exchange factor 1): IEP PMID:10433093
- Ednrb (endothelin receptor type B): IAGP PMID:22975636
- Slc34a1 (solute carrier family 34 member 1): ISO from ClinVar PMID:25741868
- Ednrb<sl>: IAGP PMID:22975636
- Csf1r (colony stimulating factor 1 receptor): IMP PMID:30249809
- Diaph1 (diaphanous-related formin 1): ISO from ClinVar
- Cd28 (Cd28 molecule): IMP PMID:12750179
- Cbl (Cbl proto-oncogene): onset, ISO PMID:20404156
- Il2ra (interleukin 2 receptor subunit alpha): ISO PMID:9096364
- Lbr (lamin B receptor): ISO PMID:22105998
- Dkc1 (dyskerin pseudouridine synthase 1): ISO PMID:12522253
- Nup98 (nucleoporin 98 and 96 precursor): ISO from CTD PMID:27725143
- Il1b (interleukin 1 beta): ISO from CTD PMID:1884014
- Il7 (interleukin 7): ISO from CTD PMID:17151827
- Atg7 (autophagy related 7): ISO from CTD PMID:26568842
- Dock8 (dedicator of cytokinesis 8): ISO from ClinVar
- Ccl28 (C-C motif chemokine ligand 28): IEP PMID:19393265
- Csf1r<tm(EGFP)Tset>: IMP PMID:30249809
- Ada (adenosine deaminase): ISO PMID:9478961
- Atg5 (autophagy related 5): ISO from CTD PMID:26568842

Further genes annotated to more specific terms (12):
Foxn1, Foxp3, Magt1, Rag1, Stat5b, Themis, Themis<m1Adej>, Unc119, Was, Washc4, Wipf1, Wrn

Identifier: DOID:614
Synonyms: DECREASED TOTAL LYMPHOCYTE COUNT; lymphocytopenia; lymphocytopenias; lymphopenias
Parent terms: is a primary immunodeficiency disease; is a leukopenia
Child terms with annotated genes: X-linked immunodeficiency with magnesium defect, Epstein-Barr virus infection, and neoplasia (1); T-Lymphocytopenia (6); Wiskott-Aldrich syndrome (5)
